Organism: Gallus gallus
Source: miEAA, miRBase Seed family mature

microRNAs (1):
gga-miR-7438-3p

microRNA set: GAGUUGU
